Shewanella oneidensis MR-1: curated Gene Ontology annotations
Source: UniProt-GOA
Evidence codes: EXP inferred from experiment; IDA direct assay; IEP expression pattern; IMP mutant phenotype; IPI physical interaction; ISS sequence or structural similarity; TAS traceable author statement

cytoplasm (cellular component, GO:0005737)
- sdhE (FAD assembly factor SdhE): located in, ISS

periplasmic space (cellular component, GO:0042597)
- sirA (Dissimilatory sulfite reductase SirA): located in, ISS
- fccA (Fumarate reductase (cytochrome)): located in, EXP PMID:19837833

plasma membrane (cellular component, GO:0005886)
- bfe (FAD transporter): located in, EXP PMID:23322638
- cymA (Tetraheme c-type cytochrome CymA): located in, EXP PMID:10613864; located in, EXP PMID:9023196; located in, EXP PMID:22458729
- fieF (Cation-efflux pump FieF): located in, ISS
- ctaA (Heme A synthase): located in, EXP PMID:37348627

protein-DNA complex (cellular component, GO:0032993)
- torR (TMAO-responsive two component signal transduction system response regulator TorR): part of, IPI with RefSeq:NC_004347.2 PMID:11844754; part of, IPI with RefSeq:NC_004347.2 PMID:15231782; part of, IMP PMID:15231782
- SO_2540 (Response regulatory domain-containing protein): part of, IPI with RefSeq:NC_004347.2 PMID:24218564
- nagR (HTH lacI-type domain-containing protein): part of, IMP PMID:21810205
- hexR (HTH-type transcriptional regulator HexR): part of, IDA PMID:21849503

type I site-specific deoxyribonuclease complex (cellular component, GO:0019812)
- hsdS (Type I restriction-modification system restriction endonuclease DNA specificity subunit HsdS): part of, TAS PMID:12368813

DNA modification (biological process, GO:0006304)
- hsdS: involved in, TAS PMID:12368813

DNA restriction-modification system (biological process, GO:0009307)
- hsdS: involved in, TAS PMID:12368813
- SO_A0003 (Type II restriction-modication system restriction endonuclease): involved in, TAS PMID:12368813

anaerobic respiration (biological process, GO:0009061)
- etrA (Electron transport regulator A): involved in, IMP PMID:8253682

cellular response to iron ion (biological process, GO:0071281)
- omcA (Extracelllular iron oxide respiratory system surface decaheme cytochrome c component OmcA): involved in, EXP PMID:15576789

glycerol metabolic process (biological process, GO:0006071)
- glpK (Glycerol kinase): involved in, ISS

hydrogen sulfide biosynthetic process (biological process, GO:0070814)
- sirA: involved in, IMP PMID:21199252

negative regulation of DNA-templated transcription (biological process, GO:0045892)
- torR: involved in, EXP PMID:15231782
- fur (Ferric uptake regulation protein): involved in, EXP PMID:15576789
- SO_2540: involved in, IEP PMID:24218564
- nagR: involved in, EXP PMID:21810205
- ohrR (HTH marR-type domain-containing protein): involved in, EXP PMID:25009841
- hexR: involved in, EXP PMID:21849503

positive regulation of DNA-templated transcription (biological process, GO:0045893)
- torR: involved in, EXP PMID:15231782
- SO_2426 (Two component signal transduction system response regulator): involved in, EXP PMID:21624143
- hexR: involved in, EXP PMID:21849503

propionate catabolic process (biological process, GO:0019543)
- prpB (2-methylisocitrate lyase): involved in, ISS
- acnD (2-methylcitrate dehydratase (2-methyl-trans-aconitate forming)): involved in, IDA PMID:14702315
- prpC (2-methylcitrate synthase): involved in, TAS PMID:14702315
- prpF (2-methyl-aconitate isomerase): involved in, IDA PMID:17567742; involved in, IDA PMID:14702315

protein adenylylation (biological process, GO:0018117)
- fic (Protein adenylyltransferase SoFic): involved in, IDA PMID:22266942

regulation of DNA-templated transcription (biological process, GO:0006355)
- etrA: involved in, IMP PMID:8253682

2-methylcitrate synthase activity (molecular function, GO:0050440)
- prpC: enables, IDA PMID:14702315; enables, ISS

AMPylase activity (molecular function, GO:0070733)
- fic: enables, IDA PMID:22266942; enables, IDA PMID:23738009
- mntA (Protein adenylyltransferase MntA): enables, EXP PMID:33045733

ATP binding (molecular function, GO:0005524)
- fic: enables, IDA PMID:23738009

ATP hydrolysis activity (molecular function, GO:0016887)
- ycjX (Ras-like GTPase YcjX): NOT enables, IDA PMID:31202886

DNA binding (molecular function, GO:0003677)
- hsdS: enables, TAS PMID:12368813

DNA-binding transcription activator activity (molecular function, GO:0001216)
- torR: enables, IPI with RefSeq:NC_004347.2 PMID:11844754; enables, IPI with RefSeq:NC_004347.2 PMID:15231782; enables, IMP PMID:15231782
- hexR: enables, IDA PMID:21849503

DNA-binding transcription factor activity (molecular function, GO:0003700)
- etrA: enables, IMP PMID:8253682

DNA-binding transcription repressor activity (molecular function, GO:0001217)
- torR: enables, IPI with RefSeq:NC_004347.2 PMID:15231782
- SO_2540: enables, IPI with RefSeq:NC_004347.2 PMID:24218564
- nagR: enables, IMP PMID:21810205
- hexR: enables, IDA PMID:21849503

GDP binding (molecular function, GO:0019003)
- ycjX: enables, IDA PMID:31202886

GTP binding (molecular function, GO:0005525)
- ycjX: enables, IDA PMID:31202886

GTPase activity (molecular function, GO:0003924)
- ycjX: enables, IDA PMID:31202886

aconitate hydratase activity (molecular function, GO:0003994)
- acnD: enables, EXP PMID:14702315

citrate synthase activity (molecular function, GO:0036440)
- prpC: enables, ISS

cuprous ion binding (molecular function, GO:1903136)
- sirA: enables, ISS

diguanylate cyclase activity (molecular function, GO:0052621)
- dgcS (Diguanylate cyclase DgcS): enables, EXP PMID:33637573

dissimilatory sulfite reductase (NADH) activity (molecular function, GO:0018551)
- sirA: enables, IMP PMID:21199252

glycerol kinase activity (molecular function, GO:0004370)
- glpK: enables, ISS

heme binding (molecular function, GO:0020037)
- sirA: enables, ISS

hydro-lyase activity (molecular function, GO:0016836)
- acnD: enables, IDA PMID:14702315

identical protein binding (molecular function, GO:0042802)
- SO_1277 (Proton:oligopeptide symporter POT family): enables, IPI with UniProtKB:Q8EHE6 PMID:23867627
- nrtR (Nudix hydrolase domain-containing protein): enables, IPI with UniProtKB:Q8EFJ3 PMID:19604474

intramolecular oxidoreductase activity, transposing C=C bonds (molecular function, GO:0016863)
- prpF: enables, IDA PMID:17567742

magnesium ion binding (molecular function, GO:0000287)
- prpB: enables, ISS
- fic: enables, IDA PMID:23738009

methylisocitrate lyase activity (molecular function, GO:0046421)
- prpB: enables, IDA PMID:14702315

nitrite reductase (cytochrome, ammonia-forming) activity (molecular function, GO:0042279)
- nrfA (Cytochrome c-552): enables, EXP PMID:22382353

oxidoreductase activity, acting on a sulfur group of donors (molecular function, GO:0016667)
- sirA: enables, IMP PMID:21199252

peroxidase activity (molecular function, GO:0004601)
- ccpA (Cytochrome c domain-containing protein): enables, IMP PMID:21742904

protein binding (molecular function, GO:0005515)
- mtrA (Extracelllular iron oxide respiratory system periplasmic decaheme cytochrome c component MtrA): enables, IPI with UniProtKB:O87540 PMID:20018742; enables, IPI with UniProtKB:Q8CVD4 PMID:20018742
- mtrB (Extracellular iron oxide respiratory system outer membrane component MtrB): enables, IPI with UniProtKB:Q8EG35 PMID:20018742

protein homodimerization activity (molecular function, GO:0042803)
- fic: enables, IDA PMID:19127588
- hemF (Oxygen-dependent coproporphyrinogen-III oxidase): enables, ISS

protein serine kinase activity (molecular function, GO:0106310)
- hipA (Serine/threonine-protein kinase toxin HipA): enables, EXP PMID:25056321

protein-arginine rhamnosyltransferase activity (molecular function, GO:0106361)
- earP (Protein-arginine rhamnosyltransferase): enables, EXP PMID:25686373

quinol-cytochrome-c reductase activity (molecular function, GO:0008121)
- cymA: enables, EXP PMID:19837833; enables, EXP PMID:12196158; enables, EXP PMID:22458729

restriction endodeoxyribonuclease activity (molecular function, GO:0015666)
- SO_A0003: enables, TAS PMID:12368813

ribonucleoside triphosphate phosphatase activity (molecular function, GO:0017111)
- SO_0917 (Inosine/xanthosine triphosphatase): enables, ISS

transaldolase activity (molecular function, GO:0004801)
- tal (Transaldolase): enables, ISS

transcription cis-regulatory region binding (molecular function, GO:0000976)
- torR: enables, IPI with RefSeq:NC_004347.2 PMID:11844754; enables, IPI with RefSeq:NC_004347.2 PMID:15231782; enables, IMP PMID:15231782
- SO_2540: enables, IPI with RefSeq:NC_004347.2 PMID:24218564
- nagR: enables, IMP PMID:21810205
- hexR: enables, IDA PMID:21849503

zinc:proton antiporter activity (molecular function, GO:0140826)
- fieF: enables, EXP PMID:23341604
